# PMC10913870-pr3c00632_si_001.pdf-135-ZBED6_ZBED6

Organism: Homo sapiens
Source: Harmonizome dataset Rummagene Transcription Factor Associations 2026
Set type: transcription factor
Association: gene-transcription factor associations from automated text-mining of biomedical literature
Measurement: association by text-mining

Genes (33):
- BMPR2 (bone morphogenetic protein receptor type 2)
- BRAT1 (BRCA1 associated ATM activator 1)
- CCAR2 (cell cycle and apoptosis regulator 2)
- COX5B (cytochrome c oxidase subunit 5B)
- CTR9 (CTR9 component of Paf1/RNA polymerase II complex)
- DGKZ (diacylglycerol kinase zeta)
- DHX30 (DExH-box helicase 30)
- DNAJC7 (DnaJ heat shock protein family (Hsp40) member C7)
- ERG28 (ergosterol biosynthesis 28 homolog)
- EXOSC8 (exosome component 8)
- FAM20B (FAM20B glycosaminoglycan xylosylkinase)
- FEN1 (flap structure-specific endonuclease 1)
- GPC1 (glypican 1)
- HADHB (hydroxyacyl-CoA dehydrogenase trifunctional multienzyme complex subunit beta)
- HNRNPUL2 (heterogeneous nuclear ribonucleoprotein U like 2)
- IFT52 (intraflagellar transport 52)
- LAMTOR4 (late endosomal/lysosomal adaptor, MAPK and MTOR activator 4)
- MRPL33 (mitochondrial ribosomal protein L33)
- MTMR10 (myotubularin related protein 10)
- NAT14 (N-acetyltransferase 14 (putative))
- NFKBIA (NFKB inhibitor alpha)
- NUBP2 (NUBP iron-sulfur cluster assembly factor 2, cytosolic)
- PAK1IP1 (PAK1 interacting protein 1)
- POLR2I (RNA polymerase II subunit I)
- PSMF1 (proteasome inhibitor subunit 1)
- PXN (paxillin)
- RNF181 (ring finger protein 181)
- RPS10 (ribosomal protein S10)
- SQSTM1 (sequestosome 1)
- TIMM29 (translocase of inner mitochondrial membrane 29)
- TM4SF1 (transmembrane 4 L six family member 1)
- TOR1B (torsin family 1 member B)
- TRIR (telomerase RNA component interacting RNase)

Study: PMC10913870
